Compound: NSC647136
Species: Homo sapiens
Database: Probes & Drugs

Targets (11):
- FBXO3 (F-box protein 3): biochemical pActivity 5.0
- FFP: biochemical pActivity 4.25
- LMNA (lamin A/C): biochemical pActivity 5.9
- MAPT (microtubule associated protein tau): biochemical pActivity 4.55
- NPC1 (NPC intracellular cholesterol transporter 1): biochemical pActivity 6.05
- NQO2 (N-ribosyldihydronicotinamide:quinone dehydrogenase 2): biochemical pActivity 4.93
- PHKA2 (phosphorylase kinase regulatory subunit alpha 2): biochemical pActivity 4.9
- PKM (pyruvate kinase M1/2): biochemical pActivity 4.85
- POLB (DNA polymerase beta): biochemical pActivity 4.5
- RAB9A (RAB9A, member RAS oncogene family): biochemical pActivity 6.05
- RORC (RAR related orphan receptor C): biochemical pActivity 4.72
